# PMC8168470-Table 5.xlsx-Casp-4 GSDMD up-GSE116347-spleenB16

Organism: Homo sapiens
Source: Enrichr library Rummagene signatures
Set type: gene sets mined from supplementary tables of open-access papers
Resource: https://rummagene.com/

Labelled up (35):
- ALDOC (aldolase, fructose-bisphosphate C)
- ANXA2 (annexin A2)
- ANXA2P2 (annexin A2 pseudogene 2)
- ANXA4 (annexin A4)
- BCAT1 (branched chain amino acid transaminase 1)
- BID (BH3 interacting domain death agonist)
- CAPG (capping actin protein, gelsolin like)
- CASP1 (caspase 1)
- CASP3 (caspase 3)
- CENPE (centromere protein E)
- CNPY2 (canopy FGF signaling regulator 2)
- COMT (catechol-O-methyltransferase)
- CSF1 (colony stimulating factor 1)
- DNPH1 (2'-deoxynucleoside 5'-phosphate N-hydrolase 1)
- ECM1 (extracellular matrix protein 1)
- EEA1 (early endosome antigen 1)
- FGL2 (fibrinogen like 2)
- GALM (galactose mutarotase)
- GGH (gamma-glutamyl hydrolase)
- GSTO1 (glutathione S-transferase omega 1)
- ICAM1 (intercellular adhesion molecule 1)
- IL18 (interleukin 18)
- LMNA (lamin A/C)
- LPXN (leupaxin)
- LXN (latexin)
- LYN (LYN proto-oncogene, Src family tyrosine kinase)
- MMP9 (matrix metallopeptidase 9)
- NAGA (alpha-N-acetylgalactosaminidase)
- NCF4 (neutrophil cytosolic factor 4)
- NRP1 (neuropilin 1)
- PLEK (pleckstrin)
- RHOC (ras homolog family member C)
- SCLY (selenocysteine lyase)
- SRC (SRC proto-oncogene, non-receptor tyrosine kinase)
- TGM2 (transglutaminase 2)

Study: PMC8168470, GSE116347
